# abnormal lymphatic vessel smooth muscle morphology

Organism: Mus musculus
Source: Mouse Genome Informatics, Mammalian Phenotype annotations of single-gene genotypes

any structural anomaly of the nonstriated, involuntary muscle tissue that encompasses the lymphatic vessels

Genes whose perturbation gives this phenotype (2):
- Cyp51 (cytochrome P450, family 51): Cyp51<tm1.1Bfro>/Cyp51<tm1.1Bfro> PMID:21705796
- Tmem204 (transmembrane protein 204): Tmem204<tm1.1Ali>/Tmem204<tm1.1Ali> PMID:20439428

Identifier: MP:0010196
Parent terms: is a abnormal smooth muscle morphology; is a abnormal lymphatic vessel morphology
